microRNA set: behavioral response to pain (GO:0048266)
Species: Mus musculus
Database: miEAA, GO Annotations indirect mature

microRNAs (82):
mmu-let-7b-5p, mmu-let-7e-5p, mmu-miR-101a-3p, mmu-miR-1187, mmu-miR-1192, mmu-miR-1195, mmu-miR-1198-5p, mmu-miR-1199-5p, mmu-miR-124-3p, mmu-miR-126a-3p, mmu-miR-126a-5p, mmu-miR-128-3p, mmu-miR-136-5p, mmu-miR-149-5p, mmu-miR-150-5p, mmu-miR-155-5p, mmu-miR-15a-5p, mmu-miR-17-5p, mmu-miR-181a-5p, mmu-miR-181d-5p, mmu-miR-182-5p, mmu-miR-188-5p, mmu-miR-18a-5p, mmu-miR-190a-5p, mmu-miR-199a-3p,
mmu-miR-214-3p, mmu-miR-216a-5p, mmu-miR-216b-5p, mmu-miR-223-3p, mmu-miR-24-3p, mmu-miR-27a-3p, mmu-miR-27b-3p, mmu-miR-297a-5p, mmu-miR-297b-5p, mmu-miR-297c-5p, mmu-miR-298-5p, mmu-miR-29b-1-5p, mmu-miR-301b-3p, mmu-miR-3062-5p, mmu-miR-3089-5p, mmu-miR-30c-5p, mmu-miR-327, mmu-miR-329-3p, mmu-miR-339-5p, mmu-miR-340-5p, mmu-miR-342-5p, mmu-miR-34b-5p, mmu-miR-362-3p, mmu-miR-362-5p, mmu-miR-363-5p,
mmu-miR-370-3p, mmu-miR-450b-5p, mmu-miR-452-5p, mmu-miR-466a-5p, mmu-miR-466d-5p, mmu-miR-466e-5p, mmu-miR-466i-3p, mmu-miR-466i-5p, mmu-miR-466k, mmu-miR-466l-5p, mmu-miR-466p-5p, mmu-miR-495-3p, mmu-miR-511-3p, mmu-miR-5135, mmu-miR-539-5p, mmu-miR-541-5p, mmu-miR-654-3p, mmu-miR-665-3p, mmu-miR-666-3p, mmu-miR-692, mmu-miR-703, mmu-miR-706, mmu-miR-709, mmu-miR-743a-3p, mmu-miR-743b-3p,
mmu-miR-758-3p, mmu-miR-760-5p, mmu-miR-7b-5p, mmu-miR-804, mmu-miR-876-5p, mmu-miR-9-5p, mmu-miR-99b-5p
